# Processing of SMDT1

Organism: Homo sapiens
Source: Harmonizome dataset Reactome Pathways 2024
Set type: pathway
Association: protein-pathway associations from curated pathways
Measurement: association by literature curation

Genes (16):
- SPG7 (SPG7 matrix AAA peptidase subunit, paraplegin)
- PHB1 (prohibitin 1)
- PARL (presenilin associated rhomboid like)
- MAIP1 (matrix AAA peptidase interacting protein 1)
- PHB2 (prohibitin 2)
- MCU (mitochondrial calcium uniporter)
- PMPCB (peptidase, mitochondrial processing subunit beta)
- AFG3L2 (AFG3 like matrix AAA peptidase subunit 2)
- SMDT1 (single-pass membrane protein with aspartate rich tail 1)
- STOML2 (stomatin like 2)
- MCUB (mitochondrial calcium uniporter dominant negative subunit beta)
- MICU3 (mitochondrial calcium uptake 3)
- YME1L1 (YME1 like 1 ATPase)
- MICU1 (mitochondrial calcium uptake 1)
- MICU2 (mitochondrial calcium uptake 2)
- PMPCA (peptidase, mitochondrial processing subunit alpha)

Link: https://reactome.org/PathwayBrowser/#/R-HSA-8949664
